# Aura

Organism: Homo sapiens
Source: Enrichr library DisGeNET
Set type: genes associated with a disease
Resource: https://www.disgenet.org

Genes (60):
FOLR1, STX1B, ERN1, SELENOW, SLC1A1, MEF2C, KCNH1, SLC4A10, GRIN2B, SCN8A, ADRA2A, BDNF, ILK, TGFB1, TSC1, GRIN2A, PCDH19, P2RX4, AUTS2, TXNRD1, AKT1, SLC1A2, HCN1, L2HGDH, CHD2,
ABCB1, CNTNAP2, CHRM2, POLG, SCN1A, SLC12A5, SLCO1A2, UBE3A, TSC2, KCNAB2, OPRD1, POMC, GRM1, RAB39B, SPARCL1, FOSB, VDAC1, FOS, NPY2R, OPRM1, GPX1, STAMBP, NPY, SCN2A, P2RX2,
SLC12A2, GFAP, ALB, GABRB3, VDAC2, FLNA, SYNGAP1, SLC1A3, CHRM1, KCNQ2
